Transcription factor: Spi1 (Spi-1 proto-oncogene)
Organism: Mus musculus
Source: TFLink, small-scale evidence

Targets (82):
- Cd72 (CD72 antigen): chromatin immunoprecipitation assay, inferred by curator [GTRD, TRED]; PMID 27924024, 17202159
- Gpd2 (glycerol phosphate dehydrogenase 2, mitochondrial): chromatin immunoprecipitation assay, inferred by curator [GTRD, TRED]; PMID 27924024, 17202159
- Msr1 (macrophage scavenger receptor 1): chromatin immunoprecipitation assay, inferred by curator [GTRD, TRED]; PMID 27924024, 17202159
- Jchain (immunoglobulin joining chain): chromatin immunoprecipitation assay, inferred by curator [GTRD, TRED]; PMID 27924024, 17202159
- Elf1 (E74 like ETS transcription factor 1): chromatin immunoprecipitation assay, inferred by curator [GTRD, TRRUST]; PMID 29087512, 27924024, 20525788
- Itgb2 (integrin beta 2): inferred by curator [TRED]; PMID 17202159
- Oprm1 (opioid receptor, mu 1): chromatin immunoprecipitation assay, inferred by curator [GTRD, TRRUST]; PMID 29087512, 14998994, 27924024
- Spi1 (Spi-1 proto-oncogene): chromatin immunoprecipitation assay, inferred by curator [GTRD, TRED]; PMID 27924024, 17202159
- Camk1d (calcium/calmodulin-dependent protein kinase ID): chromatin immunoprecipitation assay, inferred by curator [GTRD, TRED]; PMID 27924024, 17202159
- H2-Ab1 (histocompatibility 2, class II antigen A, beta 1): inferred by curator [TRRUST]; PMID 9442396, 29087512; chromatin immunoprecipitation assay, inferred by curator [GTRD, TRRUST]; PMID 9442396, 29087512, 27924024
- Ccl5 (C-C motif chemokine ligand 5): chromatin immunoprecipitation assay, inferred by curator [GTRD, TRRUST]; PMID 27924024, 29087512, 16707500
- Nr4a3 (nuclear receptor subfamily 4, group A, member 3): chromatin immunoprecipitation assay, inferred by curator [GTRD, TRRUST]; PMID 27924024, 29087512, 19843184, 9177279
- Fes (Fes proto-oncogene, tyrosine kinase): chromatin immunoprecipitation assay, inferred by curator [GTRD, TRRUST]; PMID 9368014, 29087512, 27924024
- Prg3 (proteoglycan 3): chromatin immunoprecipitation assay, inferred by curator [GTRD, TRED]; PMID 27924024, 17202159
- Enpep (glutamyl aminopeptidase): chromatin immunoprecipitation assay, inferred by curator [GTRD, TRED]; PMID 27924024, 17202159
- Ighm (immunoglobulin heavy constant mu): inferred by curator [TRRUST]; PMID 10435575, 29087512, 8754855
- Il7r (interleukin 7 receptor): chromatin immunoprecipitation assay, inferred by curator [GTRD, TRRUST]; PMID 15944284, 11869689, 29087512, 27924024
- Tec (tec protein tyrosine kinase): inferred by curator [TRRUST]; PMID 29087512, 19843184, 9177279
- Ltf (lactotransferrin): chromatin immunoprecipitation assay, inferred by curator [GTRD, TRED]; PMID 27924024, 17202159
- Dcstamp (dendrocyte expressed seven transmembrane protein): chromatin immunoprecipitation assay, inferred by curator [GTRD, TRRUST]; PMID 17402846, 29087512, 27924024
- Il1b (interleukin 1 beta): chromatin immunoprecipitation assay, inferred by curator [GTRD, TRRUST]; PMID 22454293, 29087512, 27924024
- Aifm2 (apoptosis-inducing factor, mitochondrion-associated 2): chromatin immunoprecipitation assay, inferred by curator [GTRD, TRED]; PMID 27924024, 17202159
- Elane (elastase, neutrophil expressed): chromatin immunoprecipitation assay, inferred by curator [GTRD, TRED, TRRUST]; PMID 17202159, 27924024, 29087512, 8756629
- Ptpro (protein tyrosine phosphatase receptor type O): chromatin immunoprecipitation assay, inferred by curator [GTRD, TRRUST]; PMID 29087512, 19167354, 27924024
- Ebi3 (Epstein-Barr virus induced gene 3): chromatin immunoprecipitation assay, inferred by curator [GTRD, TRED]; PMID 27924024, 17202159
- Bcl2 (B cell leukemia/lymphoma 2): chromatin immunoprecipitation assay, inferred by curator [GTRD, TRED]; PMID 27924024, 17202159
- Tnf (tumor necrosis factor): chromatin immunoprecipitation assay, inferred by curator [GTRD, TRRUST]; PMID 22454293, 27924024, 29087512, 19646961
- Cd1d1 (CD1d1 antigen): inferred by curator [TRRUST]; PMID 29087512, 16002702
- Irf8 (interferon regulatory factor 8): chromatin immunoprecipitation assay, inferred by curator [GTRD, TRRUST]; PMID 27924024, 29087512, 26054719, 24810486
- Tal2 (T cell acute lymphocytic leukemia 2): chromatin immunoprecipitation assay, inferred by curator [GTRD, TRRUST]; PMID 29087512, 27924024, 24086757
- Itga2b (integrin alpha 2b): chromatin immunoprecipitation assay, inferred by curator [GTRD, TRRUST]; PMID 29087512, 27924024, 10210321
- Plau (plasminogen activator, urokinase): chromatin immunoprecipitation assay, inferred by curator [GTRD, TRED]; PMID 27924024, 17202159
- Msmb (beta-microseminoprotein): chromatin immunoprecipitation assay, inferred by curator [GTRD, TRED]; PMID 27924024, 17202159
- Il9 (interleukin 9): chromatin immunoprecipitation assay, inferred by curator [GTRD, TRRUST]; PMID 27924024, 29087512, 22904310
- Ncf1 (neutrophil cytosolic factor 1): chromatin immunoprecipitation assay, inferred by curator [GTRD, TRRUST]; PMID 22454293, 29087512, 27924024
- Hesx1 (homeobox gene expressed in ES cells): inferred by curator [TRED]; PMID 17202159
- Fcgr3 (Fc receptor, IgG, low affinity III): chromatin immunoprecipitation assay, inferred by curator [GTRD, TRED]; PMID 27924024, 17202159
- Flii (flightless I actin binding protein): chromatin immunoprecipitation assay, inferred by curator [GTRD, TRED]; PMID 27924024, 17202159
- Slc11a1 (solute carrier family 11 (proton-coupled divalent metal ion transporters), member 1): chromatin immunoprecipitation assay, inferred by curator [GTRD, TRED]; PMID 27924024, 17202159
- Fli1 (Fli1 proto-oncogene, ETS transcription factor): chromatin immunoprecipitation assay, inferred by curator [GTRD, TRED]; PMID 27924024, 17202159
- Il5ra (interleukin 5 receptor, alpha): chromatin immunoprecipitation assay, inferred by curator [GTRD, TRED]; PMID 27924024, 17202159
- Ptprc (protein tyrosine phosphatase receptor type C): chromatin immunoprecipitation assay, inferred by curator [GTRD, TRED, TRRUST]; PMID 17202159, 11114304, 29087512, 27924024
- Acp5 (acid phosphatase 5, tartrate resistant): chromatin immunoprecipitation assay, inferred by curator [GTRD, TRED, TRRUST]; PMID 11481336, 17202159, 29087512, 27924024
- Ncf4 (neutrophil cytosolic factor 4): chromatin immunoprecipitation assay, inferred by curator [GTRD, TRRUST]; PMID 22454293, 29087512, 27924024
- Met (met proto-oncogene, receptor tyrosine kinase): chromatin immunoprecipitation assay, inferred by curator [GTRD, TRED]; inferred by curator [TRED]; PMID 27924024, 17202159
- Tal1 (T cell acute lymphocytic leukemia 1): chromatin immunoprecipitation assay, inferred by curator [GTRD, TRED, TRRUST]; PMID 17202159, 9786909, 29087512, 27924024
- Igl (immunoglobulin lambda chain complex): inferred by curator [TRRUST]; PMID 29087512, 14688320
- Ptgs2 (prostaglandin-endoperoxide synthase 2): chromatin immunoprecipitation assay, inferred by curator [GTRD, TRED]; PMID 27924024, 17202159
- Il12rb1 (interleukin 12 receptor, beta 1): chromatin immunoprecipitation assay, inferred by curator [GTRD, TRED]; PMID 27924024, 17202159
- Igh (immunoglobulin heavy chain complex): inferred by curator [TRRUST]; PMID 29087512, 14993928; inferred by curator [TRRUST]; PMID 29087512, 14993928
- G6pd2 (glucose-6-phosphate dehydrogenase 2): inferred by curator [TRED]; PMID 17202159
- Gsc (goosecoid homeobox): inferred by curator [TRED]; PMID 17202159
- Il4 (interleukin 4): chromatin immunoprecipitation assay, inferred by curator [GTRD, TRED]; PMID 27924024, 17202159
- Hes1 (hes family bHLH transcription factor 1): chromatin immunoprecipitation assay, inferred by curator [GTRD, TRED]; PMID 27924024, 17202159
- Bcl2l11 (BCL2 like 11): chromatin immunoprecipitation assay, inferred by curator [GTRD, TRRUST]; PMID 23852375, 29087512, 27924024
- Gypa (glycophorin A): chromatin immunoprecipitation assay, inferred by curator [GTRD, TRED]; PMID 27924024, 17202159
- Med1 (mediator complex subunit 1): chromatin immunoprecipitation assay, inferred by curator [GTRD, TRRUST]; PMID 29087512, 27924024, 10210321
- Mrc1 (mannose receptor, C type 1): chromatin immunoprecipitation assay, inferred by curator [GTRD, TRED, TRRUST]; PMID 17202159, 29087512, 27924024, 9354684
- Flt3 (FMS-like tyrosine kinase 3): inferred by curator [TRRUST]; PMID 29087512, 24810486
- Rb1 (RB transcriptional corepressor 1): chromatin immunoprecipitation assay, inferred by curator [GTRD, TRED]; PMID 27924024, 17202159
- Tlr4 (toll-like receptor 4): chromatin immunoprecipitation assay, inferred by curator [GTRD, TRED, TRRUST]; PMID 17202159, 16093364, 29087512, 27924024
- Itgam (integrin alpha M): chromatin immunoprecipitation assay, inferred by curator [GTRD, TRED]; PMID 27924024, 17202159
- Ptgds (prostaglandin D2 synthase (brain)): chromatin immunoprecipitation assay, inferred by curator [GTRD, TRRUST]; PMID 27924024, 19181746, 29087512, 18680724
- Scn8a (sodium channel, voltage-gated, type VIII, alpha): inferred by curator [TRRUST]; PMID 17924165, 29087512
- Ctsk (cathepsin K): chromatin immunoprecipitation assay, inferred by curator [GTRD, TRED]; PMID 27924024, 17202159
- Tbp (TATA box binding protein): chromatin immunoprecipitation assay, inferred by curator [GTRD, TRED]; PMID 27924024, 17202159
- Ly9 (lymphocyte antigen 9): chromatin immunoprecipitation assay, inferred by curator [GTRD, TRED]; PMID 27924024, 17202159
- Fcer1g (Fc receptor, IgE, high affinity I, gamma polypeptide): chromatin immunoprecipitation assay, inferred by curator [GTRD, TRRUST]; PMID 18629488, 29087512, 27924024
- Il12b (interleukin 12b): chromatin immunoprecipitation assay, inferred by curator [GTRD, TRED]; PMID 27924024, 17202159
- Myb (Myb proto-oncogene, transcription factor): chromatin immunoprecipitation assay, inferred by curator [GTRD, TRED]; PMID 27924024, 17202159
- Pirb (paired Ig-like receptor B): chromatin immunoprecipitation assay, inferred by curator [GTRD, TRRUST]; PMID 21555536, 29087512, 27924024
- Mef2c (myocyte enhancer factor 2C): chromatin immunoprecipitation assay, inferred by curator [GTRD, TRRUST]; PMID 19169261, 29087512, 27924024
- Nfkb1 (nuclear factor of kappa light polypeptide gene enhancer in B cells 1, p105): chromatin immunoprecipitation assay, inferred by curator [GTRD, TRED, TRRUST]; PMID 17202159, 29087512, 27924024, 25733685
- Igh-VJ558 (immunoglobulin heavy chain (J558 family)): inferred by curator [TRRUST]; PMID 29087512, 14993928
- Itgb3 (integrin beta 3): chromatin immunoprecipitation assay, inferred by curator [GTRD, TRRUST]; PMID 18288635, 29087512, 27924024
- Csf1r (colony stimulating factor 1 receptor): chromatin immunoprecipitation assay, inferred by curator [GTRD, TRED, TRRUST]; PMID 7964503, 16455978, 19339695, 27924024, 17202159, 29087512
- Aif1 (allograft inflammatory factor 1): chromatin immunoprecipitation assay, inferred by curator [GTRD, TRED, TRRUST]; PMID 17202159, 27924024, 29087512, 11861656
- Efna2 (ephrin A2): chromatin immunoprecipitation assay, inferred by curator [GTRD, TRRUST]; PMID 29087512, 27924024, 20525788
- Hgf (hepatocyte growth factor): chromatin immunoprecipitation assay, inferred by curator [GTRD, TRED]; PMID 27924024, 17202159
- Pip (prolactin induced protein): chromatin immunoprecipitation assay, inferred by curator [GTRD, TRED]; PMID 27924024, 17202159
- Mmp13 (matrix metallopeptidase 13): chromatin immunoprecipitation assay, inferred by curator [GTRD, TRED, TRRUST]; PMID 17202159, 27924024, 29087512, 9178763
- Dab2 (disabled 2, mitogen-responsive phosphoprotein): inferred by curator [TRED]; PMID 17202159
